Organism: Homo sapiens
Source: miEAA, GO Annotations indirect mature

microRNAs (511):
hsa-let-7a-5p, hsa-let-7b-5p, hsa-miR-1-3p, hsa-miR-1-5p, hsa-miR-100-5p, hsa-miR-101-3p, hsa-miR-101-5p, hsa-miR-106a-5p, hsa-miR-106b-5p, hsa-miR-107, hsa-miR-10a-5p, hsa-miR-10b-5p, hsa-miR-1178-5p, hsa-miR-1207-5p, hsa-miR-122-5p, hsa-miR-1226-3p, hsa-miR-1228-5p, hsa-miR-122b-5p, hsa-miR-1233-5p, hsa-miR-1236-3p, hsa-miR-124-3p, hsa-miR-1247-3p, hsa-miR-1252-3p, hsa-miR-125a-3p, hsa-miR-125a-5p,
hsa-miR-125b-5p, hsa-miR-126-3p, hsa-miR-126-5p, hsa-miR-1260b, hsa-miR-127-3p, hsa-miR-1276, hsa-miR-1277-5p, hsa-miR-1287-5p, hsa-miR-129-5p, hsa-miR-1291, hsa-miR-1293, hsa-miR-1298-5p, hsa-miR-1303, hsa-miR-1304-3p, hsa-miR-1307-3p, hsa-miR-1324, hsa-miR-133a-3p, hsa-miR-133a-5p, hsa-miR-134-5p, hsa-miR-1343-5p, hsa-miR-135a-5p, hsa-miR-136-5p, hsa-miR-138-5p, hsa-miR-139-3p, hsa-miR-140-5p,
hsa-miR-141-3p, hsa-miR-141-5p, hsa-miR-142-3p, hsa-miR-142-5p, hsa-miR-143-5p, hsa-miR-144-3p, hsa-miR-144-5p, hsa-miR-145-5p, hsa-miR-1468-3p, hsa-miR-146a-5p, hsa-miR-146b-5p, hsa-miR-147a, hsa-miR-148a-3p, hsa-miR-148b-3p, hsa-miR-149-5p, hsa-miR-150-5p, hsa-miR-152-3p, hsa-miR-1537-5p, hsa-miR-155-5p, hsa-miR-15a-5p, hsa-miR-15b-5p, hsa-miR-16-1-3p, hsa-miR-16-5p, hsa-miR-17-3p, hsa-miR-17-5p,
hsa-miR-181a-5p, hsa-miR-1825, hsa-miR-183-3p, hsa-miR-185-3p, hsa-miR-185-5p, hsa-miR-186-5p, hsa-miR-18a-3p, hsa-miR-1908-5p, hsa-miR-190a-3p, hsa-miR-190a-5p, hsa-miR-190b-5p, hsa-miR-1910-3p, hsa-miR-192-5p, hsa-miR-193b-3p, hsa-miR-194-5p, hsa-miR-195-5p, hsa-miR-199a-3p, hsa-miR-199a-5p, hsa-miR-19b-1-5p, hsa-miR-200b-3p, hsa-miR-200c-3p, hsa-miR-203a-3p, hsa-miR-204-5p, hsa-miR-205-3p, hsa-miR-205-5p,
hsa-miR-206, hsa-miR-208a-5p, hsa-miR-208b-5p, hsa-miR-20a-5p, hsa-miR-20b-5p, hsa-miR-21-5p, hsa-miR-2110, hsa-miR-2115-3p, hsa-miR-2115-5p, hsa-miR-215-5p, hsa-miR-218-5p, hsa-miR-221-3p, hsa-miR-221-5p, hsa-miR-224-5p, hsa-miR-2276-3p, hsa-miR-2278, hsa-miR-23a-3p, hsa-miR-23a-5p, hsa-miR-23b-5p, hsa-miR-24-3p, hsa-miR-2682-5p, hsa-miR-26a-5p, hsa-miR-26b-5p, hsa-miR-27a-3p, hsa-miR-27a-5p,
hsa-miR-27b-5p, hsa-miR-28-5p, hsa-miR-296-5p, hsa-miR-297, hsa-miR-299-3p, hsa-miR-29a-3p, hsa-miR-29b-3p, hsa-miR-29c-3p, hsa-miR-300, hsa-miR-302c-5p, hsa-miR-302d-3p, hsa-miR-30a-5p, hsa-miR-30b-5p, hsa-miR-30c-5p, hsa-miR-30d-5p, hsa-miR-31-5p, hsa-miR-3126-5p, hsa-miR-3135b, hsa-miR-3136-3p, hsa-miR-3139, hsa-miR-3140-3p, hsa-miR-3149, hsa-miR-3150a-3p, hsa-miR-3158-3p, hsa-miR-3163,
hsa-miR-3166, hsa-miR-3173-3p, hsa-miR-3173-5p, hsa-miR-3175, hsa-miR-3184-5p, hsa-miR-3194-3p, hsa-miR-32-5p, hsa-miR-320a-3p, hsa-miR-324-5p, hsa-miR-328-3p, hsa-miR-329-3p, hsa-miR-330-3p, hsa-miR-335-5p, hsa-miR-338-3p, hsa-miR-338-5p, hsa-miR-33b-3p, hsa-miR-340-5p, hsa-miR-342-3p, hsa-miR-34a-5p, hsa-miR-34b-3p, hsa-miR-34b-5p, hsa-miR-34c-5p, hsa-miR-3606-3p, hsa-miR-361-5p, hsa-miR-3612,
hsa-miR-362-3p, hsa-miR-3621, hsa-miR-3622b-5p, hsa-miR-363-5p, hsa-miR-3646, hsa-miR-3652, hsa-miR-365a-3p, hsa-miR-365b-3p, hsa-miR-3662, hsa-miR-3665, hsa-miR-3680-3p, hsa-miR-3686, hsa-miR-3688-3p, hsa-miR-3688-5p, hsa-miR-369-3p, hsa-miR-3692-5p, hsa-miR-372-3p, hsa-miR-373-3p, hsa-miR-374a-3p, hsa-miR-374a-5p, hsa-miR-374b-3p, hsa-miR-374b-5p, hsa-miR-374c-5p, hsa-miR-376a-2-5p, hsa-miR-376a-5p,
hsa-miR-378a-3p, hsa-miR-381-3p, hsa-miR-383-5p, hsa-miR-3924, hsa-miR-3934-5p, hsa-miR-3941, hsa-miR-410-3p, hsa-miR-421, hsa-miR-423-3p, hsa-miR-423-5p, hsa-miR-424-5p, hsa-miR-425-3p, hsa-miR-4260, hsa-miR-4263, hsa-miR-4265, hsa-miR-4266, hsa-miR-4269, hsa-miR-4279, hsa-miR-4280, hsa-miR-4284, hsa-miR-4287, hsa-miR-429, hsa-miR-4292, hsa-miR-4296, hsa-miR-4299,
hsa-miR-4300, hsa-miR-4311, hsa-miR-4318, hsa-miR-4322, hsa-miR-4418, hsa-miR-4423-3p, hsa-miR-4430, hsa-miR-4469, hsa-miR-4477a, hsa-miR-4483, hsa-miR-4492, hsa-miR-4497, hsa-miR-4498, hsa-miR-449a, hsa-miR-449b-5p, hsa-miR-449c-5p, hsa-miR-4503, hsa-miR-4508, hsa-miR-450a-2-3p, hsa-miR-450b-3p, hsa-miR-450b-5p, hsa-miR-4511, hsa-miR-4514, hsa-miR-451a, hsa-miR-451b,
hsa-miR-4524a-5p, hsa-miR-4524b-5p, hsa-miR-455-3p, hsa-miR-4638-5p, hsa-miR-4645-5p, hsa-miR-4649-5p, hsa-miR-4651, hsa-miR-4655-3p, hsa-miR-4662a-5p, hsa-miR-4667-5p, hsa-miR-4668-5p, hsa-miR-4672, hsa-miR-4673, hsa-miR-4685-3p, hsa-miR-4692, hsa-miR-4693-5p, hsa-miR-4695-5p, hsa-miR-4700-5p, hsa-miR-4706, hsa-miR-4713-3p, hsa-miR-4718, hsa-miR-4719, hsa-miR-4720-3p, hsa-miR-4720-5p, hsa-miR-4721,
hsa-miR-4723-5p, hsa-miR-4727-5p, hsa-miR-4728-3p, hsa-miR-4729, hsa-miR-4735-5p, hsa-miR-4736, hsa-miR-4753-5p, hsa-miR-4755-3p, hsa-miR-4763-3p, hsa-miR-4768-5p, hsa-miR-4769-3p, hsa-miR-4774-5p, hsa-miR-4777-3p, hsa-miR-4779, hsa-miR-4781-5p, hsa-miR-4789-5p, hsa-miR-4799-3p, hsa-miR-4799-5p, hsa-miR-483-3p, hsa-miR-484, hsa-miR-486-3p, hsa-miR-495-3p, hsa-miR-497-5p, hsa-miR-4999-5p, hsa-miR-5001-3p,
hsa-miR-5001-5p, hsa-miR-5006-5p, hsa-miR-5007-5p, hsa-miR-5008-5p, hsa-miR-5011-5p, hsa-miR-503-5p, hsa-miR-504-3p, hsa-miR-504-5p, hsa-miR-505-3p, hsa-miR-506-3p, hsa-miR-507, hsa-miR-5088-5p, hsa-miR-509-3-5p, hsa-miR-509-5p, hsa-miR-5093, hsa-miR-511-3p, hsa-miR-512-3p, hsa-miR-513a-3p, hsa-miR-513c-3p, hsa-miR-515-3p, hsa-miR-516a-3p, hsa-miR-516b-3p, hsa-miR-5193, hsa-miR-519d-3p, hsa-miR-519e-3p,
hsa-miR-520e-3p, hsa-miR-520g-3p, hsa-miR-520h, hsa-miR-542-3p, hsa-miR-548aa, hsa-miR-548aj-5p, hsa-miR-548ap-3p, hsa-miR-548as-3p, hsa-miR-548at-3p, hsa-miR-548au-3p, hsa-miR-548aw, hsa-miR-548ay-3p, hsa-miR-548b-3p, hsa-miR-548c-3p, hsa-miR-548f-5p, hsa-miR-548g-5p, hsa-miR-548t-3p, hsa-miR-548u, hsa-miR-548x-5p, hsa-miR-557, hsa-miR-5572, hsa-miR-5580-5p, hsa-miR-5586-5p, hsa-miR-5587-5p, hsa-miR-5588-5p,
hsa-miR-5591-5p, hsa-miR-567, hsa-miR-568, hsa-miR-5682, hsa-miR-5687, hsa-miR-5688, hsa-miR-5692a, hsa-miR-5692b, hsa-miR-5692c, hsa-miR-5693, hsa-miR-5694, hsa-miR-5698, hsa-miR-5699-5p, hsa-miR-570-3p, hsa-miR-5700, hsa-miR-574-3p, hsa-miR-576-5p, hsa-miR-582-3p, hsa-miR-582-5p, hsa-miR-583, hsa-miR-584-3p, hsa-miR-584-5p, hsa-miR-586, hsa-miR-590-3p, hsa-miR-592,
hsa-miR-593-5p, hsa-miR-597-5p, hsa-miR-598-5p, hsa-miR-603, hsa-miR-6075, hsa-miR-608, hsa-miR-6090, hsa-miR-6124, hsa-miR-6131, hsa-miR-6132, hsa-miR-619-3p, hsa-miR-619-5p, hsa-miR-624-3p, hsa-miR-627-3p, hsa-miR-630, hsa-miR-638, hsa-miR-646, hsa-miR-6499-3p, hsa-miR-650, hsa-miR-6501-3p, hsa-miR-6504-3p, hsa-miR-6506-5p, hsa-miR-6507-5p, hsa-miR-651-3p, hsa-miR-6510-5p,
hsa-miR-6511a-5p, hsa-miR-6512-3p, hsa-miR-6513-3p, hsa-miR-6516-3p, hsa-miR-652-3p, hsa-miR-655-3p, hsa-miR-660-3p, hsa-miR-663a, hsa-miR-670-5p, hsa-miR-6715b-5p, hsa-miR-6720-5p, hsa-miR-6721-5p, hsa-miR-6726-5p, hsa-miR-6728-3p, hsa-miR-6729-5p, hsa-miR-6732-5p, hsa-miR-6741-3p, hsa-miR-6745, hsa-miR-6748-5p, hsa-miR-6752-5p, hsa-miR-6756-5p, hsa-miR-6759-5p, hsa-miR-6763-5p, hsa-miR-6766-5p, hsa-miR-6768-3p,
hsa-miR-6768-5p, hsa-miR-6769a-5p, hsa-miR-6769b-5p, hsa-miR-6775-3p, hsa-miR-6778-3p, hsa-miR-6778-5p, hsa-miR-6787-5p, hsa-miR-6791-3p, hsa-miR-6791-5p, hsa-miR-6792-5p, hsa-miR-6793-5p, hsa-miR-6796-3p, hsa-miR-6799-3p, hsa-miR-6802-5p, hsa-miR-6803-3p, hsa-miR-6808-5p, hsa-miR-6810-5p, hsa-miR-6814-5p, hsa-miR-6815-5p, hsa-miR-6817-3p, hsa-miR-6817-5p, hsa-miR-6821-3p, hsa-miR-6825-5p, hsa-miR-6827-5p, hsa-miR-6829-3p,
hsa-miR-6833-3p, hsa-miR-6836-3p, hsa-miR-6836-5p, hsa-miR-6838-5p, hsa-miR-6842-5p, hsa-miR-6849-3p, hsa-miR-6852-5p, hsa-miR-6857-5p, hsa-miR-6865-5p, hsa-miR-6870-3p, hsa-miR-6870-5p, hsa-miR-6871-3p, hsa-miR-6873-3p, hsa-miR-6873-5p, hsa-miR-6875-5p, hsa-miR-6878-5p, hsa-miR-6890-3p, hsa-miR-6891-5p, hsa-miR-6893-5p, hsa-miR-7-1-3p, hsa-miR-7-2-3p, hsa-miR-708-5p, hsa-miR-7106-3p, hsa-miR-7106-5p, hsa-miR-7110-3p,
hsa-miR-7110-5p, hsa-miR-7111-5p, hsa-miR-7150, hsa-miR-7153-5p, hsa-miR-7155-3p, hsa-miR-7161-5p, hsa-miR-7162-5p, hsa-miR-718, hsa-miR-744-5p, hsa-miR-762, hsa-miR-765, hsa-miR-766-5p, hsa-miR-769-3p, hsa-miR-7851-3p, hsa-miR-7854-3p, hsa-miR-8057, hsa-miR-8062, hsa-miR-8073, hsa-miR-8084, hsa-miR-8087, hsa-miR-8089, hsa-miR-8485, hsa-miR-874-5p, hsa-miR-885-5p, hsa-miR-891a-3p,
hsa-miR-892a, hsa-miR-9-5p, hsa-miR-920, hsa-miR-92a-3p, hsa-miR-92b-3p, hsa-miR-93-5p, hsa-miR-936, hsa-miR-939-5p, hsa-miR-940, hsa-miR-942-3p, hsa-miR-95-5p

microRNA set: positive regulation of focal adhesion assembly (GO:0051894)
